Relations of Homo sapiens WDPCP in curated interaction databases, through Pathway Commons

WDPCP interacts with TRIM25 (BioGRID) [PMID 29117863].
WDPCP is in a complex with FUZ (IntAct) [PMID 14681455, 27158779]; INTU (IntAct) [PMID 14681455, 27158779].